Organism: Danio rerio
Source: Alliance of Genome Resources disease annotations
Evidence codes: IEA electronic annotation

Associated genes (2):
- calm2a (calmodulin 2a (phosphorylase kinase, delta)): implicated via orthology, IEA based on CALM2 (Hsa)
- calm2b (calmodulin 2b, (phosphorylase kinase, delta)): implicated via orthology, IEA based on CALM2 (Hsa)

Disease: long QT syndrome 15
A long QT syndrome that has material basis in dominant inheritance of mutation in the CALM2 gene on chromosome 2p21.
Identifier: DOID:0110656
Synonyms: LQT15
Parent terms: is a autosomal dominant disease; is a long QT syndrome
